# ZNF22 (zinc finger protein 22)

Organism: Homo sapiens
Source: ChEA3, Enrichr query co-occurrence library
Content: the 300 genes that most often appear with the factor in gene lists submitted for enrichment analysis

Co-occurring genes (297):
NCOA3, LRIG1, AURKB, BHLHE40, ITM2C, EGR1, PXDN, CTDSP2, DDR2, VIM, ID2, HOOK2, MRPS12, LDHB, TXNIP, HMGB2, SOX4, HMGB1, JUN, MYC, H1-0, MRPS7, DDIT4, NAP1L1, PRNP,
STMN1, FOS, TMPO, DUSP6, POLR1B, DNPEP, MARCKS, ID3, CNN3, PHGDH, EPRS1, FABP5P1, NREP, SOCS2, LGALS1, TCF7L2, DEK, HNRNPU, CDK1, MARCKSL1, NPM1, RRM2, DPYSL2, RGS2, CCN2,
TRAF3, MCM6, CCND1, CITED2, THBS1, PDPK1, EFNA2, SET, B2M, H2AZ1, CELSR1, CCN1, MEST, EEF1A1, ZFP36L1, SLC25A21, USP1, HSP90AB1, SERPINE2, CCNA2, CDCA7, IGFBP4, IVNS1ABP, BASP1, TUBB2A,
MAD2L1, TUBA1A, CDK4, SOAT2, HSPA8, TSC22D1, LMNB1, NIBAN1, PSIP1, CKS2, MLF2, CCND2, SRSF7, ADD3, F2R, PSAT1, PDLIM1, CXCR4, NUCKS1, SMIM29, GATD3, LBR, LDHA, FTH1, CD44,
BTG2, ANXA2, SLC38A2, DLEC1, EIF1, CSTB, BTG1, CTSC, ANXA1, PTP4A3, SH3BGRL, MCM3, UBE2C, TOP2A, ZFP36L2, CKS1B, HOOK1, MCM7, SGK1, GDF15, HNRNPA2B1, RHOB, FANCA, BIRC5, DUSP12,
ID1, SLC2A3, CSRP2, SELENOP, GLUL, TSPO, DUT, MKI67, PAICS, PCNA, SPARC, CISD2, FN1, NFIB, IDH2, PITRM1, NASP, ACTB, MTHFD2, RPL31, SLC38A1, GLRX, MT2A, LMO4, LGALS13,
GJA1, PDCD4, PTMA, ETS1, NRP1, HSPD1, IDH1, DHRS3, EEF1B2, PBK, TFRC, KIF11, IER3, HSP90AA1, SMC4, RAN, PPA1, FADS1, ANP32E, HNRNPD, TSC22D3, SRSF3, ATP1B1, EZH2, RRM1,
CADM1, GMNN, FSTL1, S100A6, SINHCAF, RND3, TCEAL8, SRGN, PRIM1, SERPINB8, TFPI, PIGU, GADD45A, CLU, ARL4C, COLEC11, H2AZ2, H3-3B, GNPDA1, KLF6, RPS24, ALCAM, CDKN1A, POLR1G, PKN1,
NUSAP1, CD24, ABCA1, ZFP36, RPS15A, SYNCRIP, CFH, IGFBP3, HIF1A, LAPTM4B, CDH2, CYB5A, DNAJA1, DDOST, RPL5, PARP1, COTL1, PLPPR3, FAM107B, OSTC, CLIC4, INSIG1, ASNS, HMGB3, SRSF1,
NFKBIA, KCTD12, PRDX5, TPM1, EIF4A2, CXXC5, SRSF6, IFITM3, VCAN, TCEAL9, XBP1P1, HMGN1, RPLP0, RSL24D1, TGFBI, NUCB2, TIMP3, MGST1, EIF3E, RANBP1, CDKN1B, TSPAN13, MACROH2A1, ADAMTS1, ADM,
SLC7A5, MRPL13, CDC20, RPS27L, MYH10, CENPF, RPS27A, HMGN2, FZD9, RPL22, IRF2BP2, PCDHB16, TMEM123, DNMT1, GADD45B, HNRNPDL, CKAP2, MCM5, CELF2, HSPA5, STOM, RPL35, ANXA5, CENPE, ENO1,
RPL9, RBMX, TMSB10, TOMM20, RPL14, CEP55, CIRBP, MAT2A, WSB1, SFPQ, IFITM2, TOB1, CCNB1, MCM4, EZR, BCAT1, SRSF2, POLR2D, CA2, NFIA, HSPB1, SERBP1
